# Lymphocyte, Lymphoid tissue

Organism: Homo sapiens
Source: CellMarker 2.0
Tissue: Lymphoid tissue
Condition: normal

Marker genes (2):
- IRF4 (interferon regulatory factor 4): experiment (PMID 33741932)
- KIT (KIT proto-oncogene, receptor tyrosine kinase): experiment (PMID 31263279)

Cell Ontology: CL:0000542
Papers: Multiplexed histology analyses for the phenotypic and spatial characterization of human innate lymphoid cell. Nature communications 2021 (PMID 33741932) | c-Kit-positive ILC2s exhibit an ILC3-like signature that may contribute to IL-17-mediated pathologies. Nature immunology 2019 (PMID 31263279)
